Organism: Homo sapiens
Source: BloodGen3 blood transcription modules
Method: co-expression across 16 blood transcriptome conditions

Genes (54):
- C4orf33 (chromosome 4 open reading frame 33)
- TFIP11 (tuftelin interacting protein 11)
- ANAPC1 (anaphase promoting complex subunit 1)
- PFKL (phosphofructokinase, liver type)
- RAD23B (RAD23 nucleotide excision repair protein B)
- ORMDL3 (ORMDL sphingolipid biosynthesis regulator 3)
- TPK1 (thiamin pyrophosphokinase 1)
- CTDNEP1 (CTD nuclear envelope phosphatase 1)
- SREBF1 (sterol regulatory element binding transcription factor 1)
- SLC7A1 (solute carrier family 7 member 1)
- GGA3 (golgi associated, gamma adaptin ear containing, ARF binding protein 3)
- BIRC6 (baculoviral IAP repeat containing 6)
- KMT5B (lysine methyltransferase 5B)
- RPL26L1 (ribosomal protein L26 like 1)
- KIF21B (kinesin family member 21B)
- MAP4K5 (mitogen-activated protein kinase kinase kinase kinase 5)
- APPL1 (adaptor protein, phosphotyrosine interacting with PH domain and leucine zipper 1)
- ARMH3 (armadillo like helical domain containing 3)
- PIP5K1C (phosphatidylinositol-4-phosphate 5-kinase type 1 gamma)
- SSBP3 (single stranded DNA binding protein 3)
- KCTD10 (potassium channel tetramerization domain containing 10)
- SLC50A1 (solute carrier family 50 member 1)
- MSMO1 (methylsterol monooxygenase 1)
- SLC31A1 (solute carrier family 31 member 1)
- PAG1 (phosphoprotein membrane anchor with glycosphingolipid microdomains 1)
- FUT4 (fucosyltransferase 4)
- ABCB10 (ATP binding cassette subfamily B member 10)
- CDK12 (cyclin dependent kinase 12)
- TIMM23 (translocase of inner mitochondrial membrane 23)
- CKS1B (CDC28 protein kinase regulatory subunit 1B)
- CORO2A (coronin 2A)
- APOBEC3C (apolipoprotein B mRNA editing enzyme catalytic subunit 3C)
- LOC731049
- INKA1 (inka box actin regulator 1)
- GTF2IRD2B (GTF2I repeat domain containing 2B)
- GDPD5 (glycerophosphodiester phosphodiesterase domain containing 5)
- TBC1D9B (TBC1 domain family member 9B)
- CDK2 (cyclin dependent kinase 2)
- ARMCX6 (armadillo repeat containing X-linked 6)
- BABAM2 (BRISC and BRCA1 A complex member 2)
- ING2 (inhibitor of growth family member 2)
- MARCHF3
- EXOSC9 (exosome component 9)
- PPOX (protoporphyrinogen oxidase)
- RFX1 (regulatory factor X1)
- USP7 (ubiquitin specific peptidase 7)
- MAN2B1 (mannosidase alpha class 2B member 1)
- F8A1 (coagulation factor VIII associated 1)
- PTPA (protein phosphatase 2 phosphatase activator)
- TLR10 (toll like receptor 10)
- BCLAF1 (BCL2 associated transcription factor 1)
- LNPK (lunapark, ER junction formation factor)
- DENND4A (DENN domain containing 4A)
- BRWD1 (bromodomain and WD repeat domain containing 1)

Module: M15.6 Cell cycle
Module aggregate: A7
